# ULIT_133, allen brain

Organism: Homo sapiens
Source: Human Reference Atlas ASCT+B tables
Organ: allen brain
References: Siletti, Kimberly et al. 2022. "Transcriptomic diversity of cell types across the adult human brain." bioRxiv. https://doi.org/10.1101/2022.10.12.511898; https://doi.org/10.1101/2022.10.12.511898

Gene markers (4):
- ADAMTS17 (ADAM metallopeptidase with thrombospondin type 1 motif 17)
- RORB (RAR related orphan receptor B)
- POU6F2 (POU class 6 homeobox 2)
- TRPC3 (transient receptor potential cation channel subfamily C member 3)

Located in: cerebral cortex
